Organism: Arabidopsis thaliana
Source: AGRIS AtRegNet

Confirmed direct targets, PMID 25533953 (1):
- IRX6 (COBRA-like extracellular glycosyl-phosphatidyl inositol-anchored protein family)

Confirmed direct targets, activated, PMID 23825216 (1):
- HAK5 (high affinity K+ transporter 5)

Transcription factor: bHLH121 (AT3G19860)
